Disease: hyperphosphatasia with impaired intellectual development syndrome 6
Species: Homo sapiens
Database: Rat Genome Database disease ontology annotations
Description: A hyperphosphatasia with impaired intellectual development syndrome that has material basis in homozygous mutation in the PIGY gene on chromosome 4q22.
Identifier: DOID:0070437
Synonyms: GLYCOSYLPHOSPHATIDYLINOSITOL BIOSYNTHESIS DEFECT 12; glycosylphosphatidylinositol biosynthesis defect 40; GPIBD12; GPIBD40; HPMRS6; HYPERPHOSPHATASIA WITH INTELLECTUAL DISABILITY SYNDROME 6
Parent terms: is a hyperphosphatasia with impaired intellectual development syndrome
Evidence codes: IAGP association of genotype and phenotype

Genes annotated directly (1):
- PIGY (phosphatidylinositol glycan anchor biosynthesis class Y): IAGP from ClinVar; IAGP from OMIM
